Organism: Homo sapiens
Source: Harmonizome dataset GO Biological Process Annotations 2025
Set type: biological process
Association: gene-biological process associations from curated gene annotations
Measurement: association by literature curation

Genes (51):
ADIPOQ, RALB, DDX11, CFHR1, BAX, CTNNBIP1, CARD16, DKK1, ITGB1BP1, IFIT2, CFHR2, CFHR5, DNAJB2, ROCK1, METAP2, TTBK2, LRPAP1, EFHB, GOLGA2, PEX14, CSNK1E, ADAM15, HFE, MAPK8, USP33,
STYX, SYMPK, CAMK1, DACT1, ITGA4, TLE5, B2M, KDM1A, PTPRF, GNL3L, AURKA, LRRK2, CARD18, ZFPM1, TMC8, ATP2A3, IFIT1, XIRP1, PSME3IP1, RACK1, MITD1, ATP2A2, NES, GTF2F1, SLPI,
PDZD2

Gene set: negative regulation of protein binding
Any process that stops, prevents, or reduces the frequency, rate or extent of protein binding. (Gene Ontology, GO_0032091)
Link: http://amigo.geneontology.org/amigo/term/GO:0032091
